Organism: Candida albicans SC5314
Source: Gene Ontology annotations
Aspect: molecular function
Evidence codes: IBA biological aspect of ancestor; IMP mutant phenotype; NAS non-traceable author statement

Genes annotated directly (1):
- HEM1: enables, IMP PMID:15893902; NAS PMID:15387822; IBA

GO term: 5-aminolevulinate synthase activity
Catalysis of the reaction: glycine + H+ + succinyl-CoA = 5-aminolevulinate + CO2 + CoA.
Identifier: GO:0003870
Parent terms: is a N-succinyltransferase activity
